Organism: Nakaseomyces glabratus CBS 138
Source: Gene Ontology annotations
Aspect: molecular function
Evidence codes: IEA electronic annotation

Genes annotated directly (1):
- CAGL0A04829g: enables, IEA

GO term: fructokinase activity
Catalysis of the reaction: ATP + D-fructose = ADP + D-fructose 6-phosphate.
Identifier: GO:0008865
Parent terms: is a hexokinase activity
